Organism: Saccharomyces cerevisiae S288C
Source: Saccharomyces Genome Database phenotype annotations

Genes whose perturbation gives this phenotype (41):
- AIM44 (Aim44p): null, systematic mutation set PMID:19047157
- ALD6 (aldehyde dehydrogenase (NADP(+)) ALD6): null, systematic mutation set PMID:19047157
- ALG6 (dolichyl-P-Glc:Man(9)GlcNAc(2)-PP-dolichol alpha-1,3-glucosyltransferase): null, systematic mutation set PMID:19047157
- API2 (Api2p): null, systematic mutation set PMID:19047157
- APL1 (Apl1p): null, systematic mutation set PMID:19047157
- APL5 (Apl5p): null, systematic mutation set PMID:19047157
- APM3 (Apm3p): null, systematic mutation set PMID:19047157
- BRE5 (Bre5p): null, systematic mutation set PMID:19047157
- CBF1 (Cbf1p): null, systematic mutation set PMID:19047157
- CCW12 (Ccw12p): null, systematic mutation set PMID:19047157
- CHS1 (chitin synthase CHS1): null, systematic mutation set PMID:19047157
- CHS5 (Chs5p): null, systematic mutation set PMID:19047157
- COG5 (Golgi transport complex subunit COG5): null, systematic mutation set PMID:19047157
- COG6 (Golgi transport complex subunit COG6): null, systematic mutation set PMID:19047157
- CSG2 (mannosylinositol phosphorylceramide synthase regulatory subunit): null, systematic mutation set PMID:19047157
- CWH41 (mannosyl-oligosaccharide glucosidase): null, systematic mutation set PMID:19047157
- EMP24 (Emp24p): null, systematic mutation set PMID:19047157
- FLC2 (flavin adenine dinucleotide transporter FLC2): null, systematic mutation set PMID:19047157
- GCS1 (GTPase-activating protein GCS1): null, systematic mutation set PMID:19047157
- HOC1 (alpha-1,6-mannosyltransferase): null, systematic mutation set PMID:19047157
- INP53 (phosphatidylinositol-3-/phosphoinositide 5-phosphatase INP53): null, systematic mutation set PMID:19047157
- KEX2 (kexin KEX2): null, systematic mutation set PMID:19047157
- KIN3 (serine/threonine protein kinase KIN3): null, systematic mutation set PMID:19047157
- LYS5 (holo-): null, systematic mutation set PMID:19047157
- OPT2 (Opt2p): null, systematic mutation set PMID:19047157
- OST3 (dolichyl-diphosphooligosaccharide--protein glycotransferase OST3): null, systematic mutation set PMID:19047157
- PEF1 (Pef1p): null, systematic mutation set PMID:19047157
- PHO2 (Pho2p): null, systematic mutation set PMID:19047157
- RCY1 (Rcy1p): null, systematic mutation set PMID:19047157
- RIC1 (Ric1p): null, systematic mutation set PMID:19047157
- ROT2 (glucan 1,3-alpha-glucosidase ROT2): null, systematic mutation set PMID:19047157
- SCP160 (Scp160p): null, systematic mutation set PMID:19047157
- SCS7 (fatty acid alpha-hydroxylase): overexpression, classical genetics PMID:19047157
- TRS65 (Trs65p): null, systematic mutation set PMID:19047157
- VAM3 (SNAP receptor VAM3): null, systematic mutation set PMID:19047157
- VAM6 (Vam6p): null, systematic mutation set PMID:19047157
- VAM7 (Vam7p): null, systematic mutation set PMID:19047157
- VPS51 (Vps51p): null, systematic mutation set PMID:19047157
- VPS54 (Vps54p): null, systematic mutation set PMID:19047157
- VPS74 (Vps74p): null, systematic mutation set PMID:19047157
- YPT7 (Rab family GTPase YPT7): null, systematic mutation set PMID:19047157

Phenotype: resistance to chemicals: decreased (elisidepsin)
Parent terms: is a resistance to chemicals: decreased
